# ZFY (zinc finger protein Y-linked)

Organism: Homo sapiens
Source: ChEA3 tissue library, osteoblast
Content: genes co-expressed with the factor in samples of this tissue

Co-expressed genes (300):
USP9Y, DDX3Y, UTY, EIF1AY, TXLNGY, KDM5D, RPS4Y1, NLGN4Y, RP11-576C2.1, TMSB4Y, HSFY2, AGKP1, PRKY, SRY, ZNF839P1, RIC1, FAT1, CDC50A, FBXO42, MEX3C, HSFY3P, CLDN18, DPPA2P1, ZNF514, TMEM47,
GFPT1, CDY4P, POLI, CLHC1, LTBP1, LMF1, SLC8A1, KIAA0753, NCOA3, TPTE2P4, ANOS2P, ESYT2, AC063976.7, RNASEH2CP1, COG3, FNDC3B, TAS2R14, GDF6, ATP11B, ZNF773, NECTIN3, RIOK3, FKBP9, IKZF2, B3GALNT2,
RP11-98J23.2, UBA5, P3H2, TRPC1, TPTE2P5, RP11-619A10.1, SLC9D1, LLNLR-285B5.1, PJA2, GOLGA3, ZBTB1, TMEM87B, AL356053.1, UVSSA, MICU3, ATRN, PTPRM, ARID4B, ZNF75D, EIF2AK3, OR51B3P, CD160, CELSR3, KCTD16, EXOC8,
MTCYBP17, TWSG1, FBN1, MTATP6P21, RP11-995C19.2, RXFP4, RP11-1212A22.1, FREM3, ZMYM5, C1orf198, SH3YL1, KANSL1, ERCC5, TM9SF2, CASD1, RP11-91J3.1, RNF146, HSPG2, ZNF160, SHROOM2P1, HLCS, ZFHX2, CEPT1, PDXDC2P, GLS,
SPPL2A, IMPACT, ZNF12, FAM114A1, PPP1R12BP1, RP11-190A12.7, RPS11P5, ZNF565, FTH1P26, RAB11FIP2, ZC3HAV1L, KRR1P1, KLHL36, DNAJC13, HPS5, CASKP1, IGHG2, DCUN1D4, ZNF44, IGHV3-30, IGKV3-20, OR52E6, B3GNTL1P2, NEBL, CH17-212P11.4,
CTA-326K9.1, CTD-2127O16.2, DAZ2, DAZ3, FAM8A4P, HSD17B7P1, IGHG4, IGHV1-69-2, IGHV4-39, IGHV8-51-1, LA16C-60G3.5, LLNLF-136C3.1, MTND4LP18, MTND6P6, OR10J1, OR2L9P, OR52Q1P, PYDC2, REREP2Y, RP1-138A5.2, RP1-267D11.1, RP11-108N13.1, RP11-11L12.2, RP11-360D2.1, RP11-362M19.1,
RP11-556G22.1, RP11-557B9.1, RP3-354N19.1, TRAJ14, TRAJ47, TRAJ55, TRAJ61, AC004004.2, AC004022.7, IGHV1-18, IGHV3-15, IGHV3-21, IGHV4-28, IGHV4-59, IGLV3-25, KRT19P6, LCN1P1, MRPL57P7, MTCO1P21, MTND4P3, OR2BH1P, OR2X1P, OR52E4, OR52E7P, RBM22P7,
RP11-388E23.3, RP11-745H7.1, SFTPA3P, UBE2V1P3, CCNQP2, GOT2P5, IGHJ5, IGKV1D-12, MRPS36P3, MTRNR2L9, OR4K12P, OR51K1P, RP11-125O5.2, RP11-37O16.8, RP11-402G3.6, RP11-403N16.5, RP11-572C15.3, RP11-622J9.1, RPS23P4, XKRY, RP11-834C11.7, DOCK7, EPDR1, KLHL9, MON2,
CNST, DIXDC1, PRDX2P1, RP11-798G7.4, RPL23AP63, GYPE, KB-1592A4.16, PLAG1, KLHL28, TCAF1P1, TAS2R19, KDM5B, NDUFB5P2, RP11-318A15.7, CMAHP, IGHV5-51, OR52E5, RRN3P2, ZBTB11, ZNF780B, ZMYM2, ZNF234, PPP1R12B, AC006499.4, CHCHD2P7,
HACE1, USP9YP14, YEATS2, FEM1B, PLEKHA8, RP11-259G18.2, DNAAF9, ZKSCAN1, ARF1P3, MTND1P33, VPS13A, CYCSP2, SLC35F5, ZNF18, GS1-124K5.10, STRN3, KCNAB1, TMF1, SYNE1, SPRED1, CDC42BPB, RP11-127H13.1, LENG9, TMEM39A, RP11-256K9.1,
MEF2A, SERF1AP1, BMS1P2, SLC33A1, PCNX1, TMEM168, RP11-474L11.3, DMTF1, RP13-225O21.5, CTC-471F3.5, GNRHR, SMG1P5, RELCH, DPPA5P1, RP11-1070B7.3, RAB3GAP2, PRKCI, CLTCL1, SH3GL1P1, TMX3, OFD1P7Y, NAP1L1P2, IGHA1, SMIM18, ZNF863P,
IGKV3D-15, VGLL3, EFCAB13, SAMD8, TBX18, LASP1NB, HYDIN2, SPAAR, CNTNAP3B, DTWD2, TUSC3, SNRPGP9, WWC3, RP11-384B12.3, STAM2, ESR1, LDLRAD2, ZBTB40, ZKSCAN7, CDK13, ARHGEF10L, TMED7, HELZ, TBCEL, SLC30A5
